# translation regulator activity

Organism: Bos taurus
Source: Gene Ontology annotations
Aspect: molecular function
Evidence codes: IBA biological aspect of ancestor; IEA electronic annotation; ISS sequence or structural similarity

Any molecular function involved in the regulation of initiation, activation, perpetuation, repression or termination of polypeptide synthesis at the ribosome.

Genes annotated directly (4):
- FXR2 (FMR1 autosomal homolog 2): enables, IBA
- CNBP (CCHC-type zinc finger nucleic acid binding protein): enables, IBA
- FXR1 (FMR1 autosomal homolog 1): enables, IBA
- RPL10 (ribosomal protein L10): enables, ISS

Genes annotated directly: enables, IEA (8):
- CPEB3 (cytoplasmic polyadenylation element binding protein 3)
- CPEB1 (cytoplasmic polyadenylation element binding protein 1)
- AIRE (autoimmune regulator)
- CPEB2 (cytoplasmic polyadenylation element binding protein 2)
- PRRC2C (proline rich coiled-coil 2C)
- RACK1 (receptor for activated C kinase 1)
- CPEB4 (cytoplasmic polyadenylation element binding protein 4)
- PRRC2A (proline rich coiled-coil 2A)

Further genes annotated to more specific terms (20):
SAMD4A, CTIF, IFRD2, PAIP2B, ZFP36, ZFP36L2, G3MZ83, BOLL, SAMD4B, DAPL1, PAIP2, FMR1, LARP1, A0AAF6DM04, EIF4EBP1, EIF4EBP3, DHX29, CYFIP1, C14H8orf88, MIF4GD

Identifier: GO:0045182
Parent terms: is a molecular_function
Child terms with annotated genes: translation activator activity (6); translation repressor activity (14)
